Organism: Saccharomyces cerevisiae S288C
Source: Gene Ontology annotations
Aspect: biological process
Evidence codes: IEA electronic annotation

Genes annotated directly (1):
- GAP1 (amino acid permease GAP1): involved in, IEA

GO term: beta-alanine transport
The directed movement of beta-alanine, 3-aminopropanoic acid, into, out of or within a cell, or between cells, by means of some agent such as a transporter or pore.
Identifier: GO:0001762
Parent terms: is a neutral amino acid transport; is a carboxylic acid transport; is a nitrogen compound transport
